# KLF7 (KLF transcription factor 7)

Organism: Homo sapiens
Source: ChEA3 tissue library, hematopoietic
Content: genes co-expressed with the factor in samples of this tissue

Co-expressed genes (300):
MTND4LP2, MTCO3P8, PAXBP1P1, MTND4P2, SLC26A7, MTND3P2, MTCO1P8, RP11-715J22.1, RP11-361M10.3, MTND1P2, NDUFB1P2, MTATP6P18, RP11-487I5.4, MTCO2P8, TTC31, RP11-3M1.3, DNASE1L1, TAS2R38, PGAM4P1, PRMT1P1, RP11-694I15.7, RP11-618I10.3, MTND2P4, MSTN, CACYBPP1,
CAMKV, RP11-24M17.3, FAM86MP, RP11-460E7.8, RHOXF1, RP11-787P24.2, LATS2, HSD3BP2, SLCO1B3, KIAA1958, SERTM2, COX6B1P2, SRC, RRM1, TPT1P7, RP11-430C7.2, MTND3P13, TPRKBP2, RP11-420A21.1, RP11-435I10.5, PDXK, TAS2R9, SERPINE3, MROH7-TTC4, GZF1,
RP11-142L4.3, SNAI1, SLC2A3, EEF1GP7, AC083875.2, MTND3P17, ATE1, MIEF2, TPT1P12, RP11-89K10.2, MAPK7, AC104634.3, RP11-790I12.6, AC074121.4, RPL35P6, RP1-179P9.3, FAR2, KRTAP3-1, RP11-488L18.4, MIDEAS, RPL31P56, ZNF596, RP11-468N14.1, MIDN, MYADM,
SNX6P1, SOS2, YWHAZP4, RP11-278L15.3, MCTP1, AC243734.1, TAMALIN, ZBTB37, RP3-395C13.1, CDR2L, GBP2, GADD45B, CLDN3, EEF1A1P32, CD44, TSC22D3, RP11-655M14.4, CCNL1, MTMR10, PER1, IRS2, IAH1, WDR37, HSD17B7P1, RIN3,
FMNL1, PPIAP2, MRPL35P3, RPS6KC1, KLF6, AKAP13, RP11-536C10.11, TTLL3, SPATA46, KLF13, CSRNP1, PLCD1, DDIT3, CHRFAM7A, CBX3P5, JDP2, ITM2B, AC241585.1, KASH5, FOSL2, IL13RA1, PHC2, HIF1A, PDZK1P1, RPL35AP3,
WDR49, RHOB, ID2, CCDC85C, AC254952.1, GNG2, PROK1, PTGER4, PNMA8B, KLF2, CYSLTR2, RP11-263K19.8, AC079112.1, EEF1B2P8, ARL8A, AC115115.4, RAP2C, IQSEC2, RIMBP3B, ANKRD28, AGFG1, ITGAM, CLIC6, PGAM5P1, APPL2,
PID1, TPM3P8, ISL1, JUP, SVIL, ZCCHC14, AC093162.5, GAS7, CDKN2D, MCL1, ATP8B4, TNFSF10, AC006946.12, AL135787.1, LONRF1, IL6ST, ITCH, C22orf15, SMAD7, CYP51A1P3, FUT4, SKIL, LUZP1, ATXN1L, JUNB,
PLK3, BCL6, SLC16A2, KLHL3, MRPL35P1, FAAH, PREX1, ZNF516, RLIMP2, RAB32, SERTAD2, ZNF160, ITPRID2, HMGB1P27, CSGALNACT2, TLR2, ELF4, TSPAN2, TBCEL, ARRB2, STX11, MROH7, TLE3, NEIL2, DDX3P1,
ZNF575, PARG, SMAD3, ZNF484, RP11-437B10.1, SLC6A6, BTG2, NFAM1, HSD17B8, S100A9, ATG16L2, PZP2P, SPTBN1, PELI1, ANKLE2, RP11-462D18.2, ITGA6, HS3ST3A1, MAPK8IP3, PTPRM, NFIL3, RP11-114M5.1, PNPLA2, S100A16, AKAP17A,
RPL23AP8, PXN, DENND5A, RHBDL3, RP11-995C19.2, SCAF8, TNKS, PAFAH1B2, RP11-180P8.4, PLA1A, H1-10, FDX1P2, BRPF3, ZNF883, CTD-2026D23.1, IRAK3, RP11-432M8.15, NBEAL2, RP11-480D4.4, AC006195.2, ACVR1B, MMD, MXD1, CRIP2, SH3BP2,
KLHL15, STIM2, RP11-567O18.1, ZYX, RTL6, FAM8A1, HDAC5, CYLD, H1-0, BST1, CAPN13, WNT11, LDHAL6A, MEF2D, ABHD3, RP11-17M15.2, TNFAIP2, CAMTA2, MYO9A, ONECUT1, CLEC2B, TEPSIN, ETDB, OR4C16, SGK1,
BPI, PIM3, DDX3X, TMTC2, ITPRIP, RPL5P32, LMTK1, MEX3C, SSH3, DENND3, EIF1, CCDC88B, CDH12P4, RP11-710M11.1, OR1J1, MYO15B, DCAF8, FBRS, AC097711.1, ZBED1, CTD-2320J21.1, PLEKHO2, FBXL12, S100P, HPS5
